diabetic angiopathy
Mus musculus, Rat Genome Database disease ontology annotations

A peripheral vascular disease that is characterized by narrowing of the arteries as a complication arising from chronic diabetes.

Identifier: DOID:11713
Synonyms: diabetic angiopathies; diabetic microangiopathies; Diabetic Microangiopathy; diabetic peripheral angiopathy; diabetic vascular complication; diabetic vascular complications
Parent terms: is a peripheral vascular disease; is a Diabetes Complications; is a type 2 diabetes mellitus
Child terms with annotated genes: diabetic retinopathy (175); Diabetic Foot (18)
Evidence codes: IEP expression pattern; ISO sequence orthology

Genes annotated directly (49):
- Ace (angiotensin I converting enzyme): ISO from OMIM; ISO from ClinVar PMID:20093180
- Adcy3 (adenylate cyclase 3): ISO from CTD PMID:25381014
- Adcy8 (adenylate cyclase 8): ISO from CTD PMID:25381014
- Ager (advanced glycosylation end product-specific receptor): ISO from CTD PMID:20372816
- Alb (albumin): ISO from CTD PMID:19733855
- Ass1 (argininosuccinate synthetase 1): ISO from CTD PMID:25033204
- Bdkrb1 (bradykinin receptor, beta 1): ISO PMID:15878326
- Casp3 (caspase 3): ISO from CTD PMID:25381014
- Ccl2 (C-C motif chemokine ligand 2): treatment, ISO PMID:23154660
- Cd28 (CD28 antigen): ISO PMID:15504310
- Cd40lg (CD40 ligand): ISO PMID:14963650
- Crem (cAMP responsive element modulator): ISO from CTD PMID:25381014
- Cxcl12 (C-X-C motif chemokine ligand 12): susceptibility, ISO PMID:16723689
- Epo (erythropoietin): ISO from ClinVar; ISO from OMIM
- F3 (coagulation factor III, tissue factor): ISO PMID:16371118; ISO PMID:9285207
- Fas (Fas cell surface death receptor): ISO PMID:15803113
- Fasl (Fas ligand): ISO PMID:15803113; ISO from CTD PMID:25381014
- Fn1 (fibronectin 1): ISO PMID:12716757
- Gch1 (GTP cyclohydrolase 1): ISO PMID:19515581
- Gp1ba (glycoprotein 1b, alpha polypeptide): ISO PMID:21411989
- Gpx1 (glutathione peroxidase 1): ISO PMID:16338763
- Gsr (glutathione reductase): ISO PMID:16338763
- H2-Eb1 (histocompatibility 2, class II antigen E beta): susceptibility, ISO PMID:23376458
- Hfe (homeostatic iron regulator): ISO from ClinVar PMID:11875012
- Hmox1 (heme oxygenase 1): ISO from CTD PMID:16959961
- Hp (haptoglobin): ISO from CTD PMID:16597321
- Icam1 (intercellular adhesion molecule 1): IEP PMID:18093596; ISO PMID:18796303
- Igfbp1 (insulin-like growth factor binding protein 1): ISO PMID:16306374
- Il1rn (interleukin 1 receptor antagonist): ISO from OMIM
- Itgam (integrin alpha M): ISO PMID:18496641
- Mmp14 (matrix metallopeptidase 14 (membrane-inserted)): ISO PMID:12477149
- Mthfr (methylenetetrahydrofolate reductase): ISO from CTD PMID:16681562
- Nos2 (nitric oxide synthase 2, inducible): ISO PMID:19241604; ISO PMID:19587355
- Nos3 (nitric oxide synthase 3, endothelial cell): ISO from CTD PMID:12124201; ISO PMID:19241604 | treatment, ISO PMID:29329611
- Pecam1 (platelet/endothelial cell adhesion molecule 1): IEP PMID:10329590
- Plat (plasminogen activator, tissue): ISO PMID:18945481
- Pon1 (paraoxonase 1): ISO PMID:17949258
- Ptk2b (PTK2 protein tyrosine kinase 2 beta): treatment, ISO PMID:21926342
- Rbp4 (retinol binding protein 4, plasma): disease progression, ISO PMID:33294897
- Rela (Rela proto-oncogene, NFKB subunit): ISO from CTD PMID:25381014
- Serpine1 (serine (or cysteine) peptidase inhibitor, clade E, member 1): susceptibility, ISO PMID:9844142
- Serpinf1 (serine (or cysteine) peptidase inhibitor, clade F, member 1): ISO from CTD PMID:25381014
- Sod1 (superoxide dismutase 1, soluble): ISO PMID:16338763
- Sod2 (superoxide dismutase 2, mitochondrial): ISO from OMIM; ISO from ClinVar PMID:10425186
- Sparc (secreted acidic cysteine rich glycoprotein): ISO PMID:10625572
- Thbs1 (thrombospondin 1): ISO from CTD PMID:25381014
- Thbs2 (thrombospondin 2): ISO from CTD PMID:25381014
- Tnf (tumor necrosis factor): susceptibility, ISO PMID:18575614
- Vegfa (vascular endothelial growth factor A): ISO from OMIM; ISO PMID:19241604; ISO from ClinVar PMID:25741868

Further genes annotated to more specific terms (160):
Cdkal1 Itga2 Ins2 Keap1 Cfh Pdgfb Col6a3 Ccl5 Robo1 Dll4 Jag1 Vps26a Ptx3 Tgfbr2 Ep300 Xrcc1 Il1a Cldn1 A2m F7 Stra6 Sod3 Mir423 Wfs1 Uts2
Ngf Coro1c Mir17 Vtn Hey2 Enpp2 Aoc3 Mmp2 Crp Il18 Lrrc32 Col5a2 Timm44 Hif1a Glul Ace2 Pik3cg Serpina4-ps1 Atg7 Gh Apob Ireb2 Bdnf Nfe2l2 Cxcl10
Gc Mesp1 Insr Gapdh Egfr Mysm1 H2-Q4 Cyba Mir210 Kdm1a Notch1 Pten Apoh Eng Pgf Gstm1 Bcor F13a1 Apoc3 H2-Ab1 Flt1 Il6 Lta Plk4 Hes1
Cald1 Pdgfrb Sgf29 Mir126b Ocln Aqp4 Pf4 Calu Vdr Pparg Ccr5 Acp1 Apoe Angpt1 Angpt2 Vwf Ggt1 Mfn2 Nr3c1 Mir23a Glo1 Itgb3 Itga4 Edn1 Nutf2
Fgf2 Igf1 Akr1b1 Cat Cfb Il6ra Tlr4 Gja1 Kcnj10 Hgf Hspa1b Casp9 Ang Fuca1 Akt1 Mbl2 Map3k8 Il1b Ccn2 Agtr1a Srsf6 Eln Adipoq Mmp9 Vcam1
Il10 Apoa4 H19 Agt Gad2 Gstt1 H2-M2 Mir93 Adrb3 Il15 Mir21a Nppa Hras Slit2 Becn1 Sirt1 Serpina3k Clu Ptpn1 Npr3 Adm Igf1r Cd59b Mir499 Ppargc1a
Cd34 Nrp1 Elovl4 Mir320 Nos1 Retn Mir15a Ccn1 Cd59a Mir29a
